# 2-aminoadipic 2-oxoadipic aciduria

Organism: Caenorhabditis elegans
Source: Alliance of Genome Resources disease annotations
Evidence codes: IEA electronic annotation

An amino acid metabolic disorder characterized by defects in L-lysine degradation resulting in variable neurological symptoms but in many cases patients are asymptomatic that has material basis in homozygous or compound heterozygous mutation in the DHTKD1 gene on chromosome 10p14.

Associated genes (1):
- ogdh-2 (Transketolase-like pyrimidine-binding domain-containing protein;putative 2-oxoadipate dehydrogenase complex component E1 homolog): implicated via orthology, IEA based on DHTKD1 (Hsa), Dhtkd1 (Mmu)

Identifier: DOID:0111453
Synonyms: 2-ketoadipic aciduria; AAKAD; alpha-aminoadipic aciduria; alpha-aminoadipic and alpha-ketoadipic aciduria; aminoadipic aciduria; AMOXAD
Parent terms: is a autosomal recessive disease; is a amino acid metabolic disorder
